Organism: Homo sapiens
Source: Probes & Drugs

Targets (82):
- ABL1 (ABL proto-oncogene 1, non-receptor tyrosine kinase): biochemical pActivity 6.15
- AURKB (aurora kinase B): biochemical pActivity 6.2
- AXL (AXL receptor tyrosine kinase): biochemical pActivity 7.8
- BLK (BLK proto-oncogene, Src family tyrosine kinase): biochemical pActivity 7.2
- BRSK1 (BR serine/threonine kinase 1): biochemical pActivity 6.8
- CAMK1 (calcium/calmodulin dependent protein kinase I): biochemical pActivity 5.9
- CAMK2A (calcium/calmodulin dependent protein kinase II alpha): biochemical pActivity 6.8
- CAMK2B (calcium/calmodulin dependent protein kinase II beta): biochemical pActivity 5.9
- CAMK2D (calcium/calmodulin dependent protein kinase II delta): biochemical pActivity 7.6
- CAMK2G (calcium/calmodulin dependent protein kinase II gamma): biochemical pActivity 7.4
- CAMKK2 (calcium/calmodulin dependent protein kinase kinase 2): biochemical pActivity 6.2
- CDK7 (cyclin dependent kinase 7): biochemical pActivity 7.7
- CHEK2 (checkpoint kinase 2): biochemical pActivity 7.5
- CSF1R (colony stimulating factor 1 receptor): biochemical pActivity 8.6
- CSNK1D (casein kinase 1 delta): biochemical pActivity 7.0
- CSNK1G1 (casein kinase 1 gamma 1): biochemical pActivity 6.0
- CSNK1G2 (casein kinase 1 gamma 2): biochemical pActivity 6.2
- CSNK1G3 (casein kinase 1 gamma 3): biochemical pActivity 6.3
- DAPK3 (death associated protein kinase 3): biochemical pActivity 6.7
- DCLK1 (doublecortin like kinase 1): biochemical pActivity 5.4
- DYRK3 (dual specificity tyrosine phosphorylation regulated kinase 3): biochemical pActivity 6.0
- FER (FER tyrosine kinase): biochemical pActivity 7.2
- FES (FES proto-oncogene, tyrosine kinase): biochemical pActivity 6.9
- FGFR1 (fibroblast growth factor receptor 1): biochemical pActivity 5.54
- FGFR3 (fibroblast growth factor receptor 3): biochemical pActivity 6.4
- FLT3 (fms related receptor tyrosine kinase 3): biochemical pActivity 8.8
- FLT4 (fms related receptor tyrosine kinase 4): biochemical pActivity 7.6
- FRK (fyn related Src family tyrosine kinase): biochemical pActivity 6.9
- FYN (FYN proto-oncogene, Src family tyrosine kinase): biochemical pActivity 6.6
- HCK (HCK proto-oncogene, Src family tyrosine kinase): biochemical pActivity 6.7
- HIPK2 (homeodomain interacting protein kinase 2): biochemical pActivity 6.6
- HIPK4 (homeodomain interacting protein kinase 4): biochemical pActivity 5.8
- IGF1R (insulin like growth factor 1 receptor): biochemical pActivity 6.2
- INSR (insulin receptor): biochemical pActivity 6.7
- IRAK1 (interleukin 1 receptor associated kinase 1): biochemical pActivity 6.9
- IRAK4 (interleukin 1 receptor associated kinase 4): biochemical pActivity 6.0
- ITK (IL2 inducible T cell kinase): biochemical pActivity 7.6
- KDR (kinase insert domain receptor): biochemical pActivity 7.9
- KIT (KIT proto-oncogene, receptor tyrosine kinase): biochemical pActivity 9.4
- LCK (LCK proto-oncogene, Src family tyrosine kinase): biochemical pActivity 7.5
- LIMK1 (LIM domain kinase 1): biochemical pActivity 5.6
- LYN (LYN proto-oncogene, Src family tyrosine kinase): biochemical pActivity 7.1
- MAP2K1 (mitogen-activated protein kinase kinase 1): biochemical pActivity 7.4
- MAP2K2 (mitogen-activated protein kinase kinase 2): biochemical pActivity 7.3
- MAP4K1 (mitogen-activated protein kinase kinase kinase kinase 1): biochemical pActivity 8.28
- MAP4K4 (mitogen-activated protein kinase kinase kinase kinase 4): biochemical pActivity 7.5
- MAP4K5 (mitogen-activated protein kinase kinase kinase kinase 5): biochemical pActivity 7.8
- MARK2 (microtubule affinity regulating kinase 2): biochemical pActivity 6.7
- MARK3 (microtubule affinity regulating kinase 3): biochemical pActivity 6.7
- MATK (megakaryocyte-associated tyrosine kinase): biochemical pActivity 5.8
- MINK1 (misshapen like kinase 1): biochemical pActivity 7.1
- MST1R (macrophage stimulating 1 receptor): biochemical pActivity 7.6
- NTRK1 (neurotrophic receptor tyrosine kinase 1): biochemical pActivity 6.1
- NTRK2 (neurotrophic receptor tyrosine kinase 2): biochemical pActivity 6.0
- NTRK3 (neurotrophic receptor tyrosine kinase 3): biochemical pActivity 6.1
- PDGFRB (platelet derived growth factor receptor beta): biochemical pActivity 9.0
- PDPK1 (3-phosphoinositide dependent protein kinase 1): biochemical pActivity 6.0
- PHKG2 (phosphorylase kinase catalytic subunit gamma 2): biochemical pActivity 7.8
- PIM3 (Pim-3 proto-oncogene, serine/threonine kinase): biochemical pActivity 5.8
- PKN2 (protein kinase N2): biochemical pActivity 5.6
- PLK2 (polo like kinase 2): biochemical pActivity 5.03
- PLK4 (polo like kinase 4): biochemical pActivity 6.5
- PRKAA1 (protein kinase AMP-activated catalytic subunit alpha 1): biochemical pActivity 7.2
- PRKAA2 (protein kinase AMP-activated catalytic subunit alpha 2): biochemical pActivity 7.21
- PRKCD (protein kinase C delta): biochemical pActivity 5.3
- PRKD2 (protein kinase D2): biochemical pActivity 6.4
- PTK2 (protein tyrosine kinase 2): biochemical pActivity 6.5
- PTK2B (protein tyrosine kinase 2 beta): biochemical pActivity 6.9
- RET (ret proto-oncogene): biochemical pActivity 8.6
- ROCK2 (Rho associated coiled-coil containing protein kinase 2): biochemical pActivity 6.0
- RPS6KA4 (ribosomal protein S6 kinase A4): biochemical pActivity 7.2
- RPS6KA5 (ribosomal protein S6 kinase A5): biochemical pActivity 6.4
- RPS6KB1 (ribosomal protein S6 kinase B1): biochemical pActivity 6.4
- SGK2 (serum/glucocorticoid regulated kinase 2): biochemical pActivity 6.5
- SIK2 (salt inducible kinase 2): biochemical pActivity 6.5
- SLK (STE20 like kinase): biochemical pActivity 7.1
- SRC (SRC proto-oncogene, non-receptor tyrosine kinase): biochemical pActivity 6.2
- STK17A (serine/threonine kinase 17a): biochemical pActivity 6.1
- STK3 (serine/threonine kinase 3): biochemical pActivity 7.0
- TBK1 (TANK binding kinase 1): biochemical pActivity 6.66
- TSSK1B (testis specific serine kinase 1B): biochemical pActivity 6.7
- TSSK2 (testis specific serine kinase 2): biochemical pActivity 6.2

Compound: SU11248
